Sinus Histiocytosis
Homo sapiens, Harmonizome dataset DisGeNET Gene-Disease Associations

Link: https://www.disgenet.org/browser/0/1/0/C0019625
Set type: disease
Association: gene-disease associations curated from genetic association studies
Measurement: genetic association by data aggregation from genome-wide association and other genetic association studies

Genes (19):
KRAS SMUG1 CD1A ERG EPHB2 F11R MAP2K7 FAS S100A1 BRAF S100B SLC29A3 MAPK1 CD68 CCR2 IFNG CCND1 CCL2 MAP2K1
